Set: SOX15
Species: Homo sapiens
Database: Harmonizome dataset JASPAR Predicted Human Transcription Factor Targets 2025
Description: SRY (sex determining region Y)-box 15. This gene encodes a member of the SOX (SRY-related HMG-box) family of transcription factors involved in the regulation of embryonic development and in the determination of the cell fate. The encoded protein may act as a transcriptional regulator after forming a protein complex with other proteins. [provided by RefSeq, Jul 2008] (NCBI Entrez Gene Database, 6665)
Link: https://ncbi.nlm.nih.gov/gene/6665
Set type: transcription factor
Association: target gene-transcription factor associations predicted using known transcription factor binding site motifs
Measurement: association by computational motif search

Genes (2500):
H4C15, NT5C1B-RDH14, H3C7, SLC39A13-AS1, RHOB, PLA2G5, RPL4, ITFG1, ETV2, SLC38A1, KIF4B, ETFBKMT, MUCL1, KLKB1, MYL2, AFM, DSCAM, LRRC19, SMARCAD1, BUB1B-PAK6, ZNF547, FCGRT, DEFB110, ZNF358, MPG,
TRMT9B, ANGPTL5, OR56B4, ZFAND2B, PCDHA13, ARL4D, IL2, PLS1, H2AC11, ASB17, OR4M2B, SACS, GDNF, COPS5, SSU72L5, TSPAN13, VBP1, CDY1B, CDY2B, HBS1L, FIBIN, RGMB, PSG8, PROC, CHODL,
SOAT1, RNASE1, FNDC3B, ZNF211, PPM1B, COX8A, KCNU1, MID2, OR2T11, CFAP299, PHEX, TUBA4A, ENAM, ZIM3, ZG16, ZNF559-ZNF177, BCL11B, PRAMEF26, LAMP3, FCRLB, COQ6, GPD1L, ALDH1A3, GTSF1L, SASH1,
C1QTNF9B, CENPS-CORT, NDP, HSFY1, FETUB, SPMIP9, KLF5, FAR1, FPR3, HFM1, SEMG1, RAB9B, KRT27, ZPLD1, KCNJ15, CFAP47, AKR1C4, TAAR8, ATG10, RNF41, SLC25A27, CYP39A1, MRLN, MSANTD3-TMEFF1, BBOX1,
OR4C15, OR8D1, IGSF9, NEURL3, GARIN3, OR5M1, PNKD, FTO, MAGEB4, TAAR2, FCN3, CCZ1B, GPR183, SRSF8, CDH26, DNAJC12, UBE2U, PAGE4, SERPINB5, FBXO28, MMP1, OR10A5, NAT8, OR2G2, TCF7L2,
TRIM6-TRIM34, ITGBL1, VSTM2A, TNFRSF17, ZFP69B, SLC34A2, TAFA2, CTSH, ARLN, OR2A7, OR1A2, ACCS, TSPAN16, MMP10, HERPUD1, GCNT3, KIAA1586, TRO, OR2K2, EBLN2, LRP12, CYBB, SLC14A2, TTF2, ALDH3B2,
TATDN2, PLP2, ZNF429, SRY, SERPINA2, DNAJC7, TBL1XR1, EIF4A2, IYD, SPSB2, AMY2B, RASGRF2, XAGE1A, PPIAL4E, DSPP, P2RY8, TM9SF2, PIP4K2C, MS4A4A, IL3RA, MAP4K5, CAMKK2, GJB7, PMF1-BGLAP, MON1B,
INPP4A, ZSCAN26, TDO2, OR51F2, KRTAP19-7, LMAN1L, HDAC11, KDM4E, SUFU, OR51E2, OR51C1, MOV10, H1-8, MMP7, GLIPR1L1, PMEL, KCNAB1, PCDHGA4, GASK1A, TMEM139, KLHL28, PRPF18, UGT3A1, LAMA4, GSTA2,
NECAP1, OR4C6, SMCO1, NTNG2, AMTN, PRR20E, BOD1L2, KRT23, H2BC4, OR2T5, SSB, MFSD6, CD300E, TRIM32, DLEC1, TOX4, OR11H1, TFAP2B, APOBEC3H, KLF7, OR4K17, YLPM1, GRID2, BMP5, KIF20B,
STRIT1, OR4M1, RGL4, LIPF, CA3, CCL25, LDHB, OR6C2, ST8SIA4, SMAD4, NOTCH2, CP, CEACAM1, SPDYA, PSG7, ZNF614, GAA, RBM3, EFCAB3, LPAR4, MMRN1, ABCD3, SAMSN1, CEACAM21, OR10H4,
FRMD4A, CORO7-PAM16, SUN5, TRPM8, CNGB3, NPS, RNASEH2B, TREML1, SSU72L3, GPR18, E2F5, IDO1, HYPK, AQP8, ZNF304, CDH6, RNF13, LYZL2, PAGE2B, CLEC1B, TMEM167B, SLC25A46, FFAR3, RUNX3, TCN2,
PES1, CFAP206, ARHGEF15, DNAL1, GLP2R, ARMCX3, PTRH2, TMPRSS15, B3GALT4, IFNAR2, METAP2, CPAMD8, KDM4F, PROS1, ARL13B, BRPF3, CRIPTO3, SLC9B2, COLEC11, F13B, JMY, DMGDH, POLR1E, ZNF474, CD3E,
SUB1, WDPCP, GEMIN2, VRK2, TYRP1, MEPE, ATAT1, KLRB1, RABGAP1, AKAP6, ART4, CR1, GJE1, SNRPD2, OR1K1, LMOD2, TTPAL, PRSS54, GINS3, LRRFIP2, KRTAP5-7, ROCK2, CIMIP7, NPIPB5, RPA3,
CLEC7A, IL17F, SP140, METTL21A, SACK1D, FAM209A, PGRMC2, SEMG2, TANK, GDA, HSPA2, MYBPC1, CAPRIN1, LIPE, NFIA, PTOV1, GLYAT, EHD2, DRD3, EXO5, IL12RB2, VSIG2, OPALIN, SPINK14, DEFB112,
TSPAN15, FGFRL1, ZFAND5, MROH2A, OR8A1, SLC38A9, YKT6, IFT43, KRTAP19-3, CNEP1R1, IPO7, NPIPB15, OR10T2, RPA4, CHEK1, OR4K2, CPHXL2, LRRC28, IFI35, ZNF491, C1QTNF9, NMUR2, TTR, USP50, SEMA4B,
RHEX, IFTAP, MTIF2, PMCH, ELK4, RAD51AP2, DNASE1L3, BMERB1, HSPB3, COL9A1, ACY1, WASH8P, CEACAM8, ZFP90, AURKC, ARL11, CREBL2, SRPX2, IGSF22, SLC25A18, KRTAP5-11, CSNK1A1L, POLR2C, GLRB, OR4L1,
UTS2B, CCNB1, SEC23A, CLEC9A, OR5AC2, APOBEC1, ADH1B, NPAP1, CRB3, SFRP4, CCL27, SLC3A1, AQP11, ACP5, RPEL1, PCYT1B, PBX1, KRTAP15-1, TMEM71, PORCN, CDPF1, GUCA1C, STRA6, KYAT1, OR4F17,
DNAAF9, TTC17, DEFB127, SPDYE8, SPMIP6, ZNF814, COL28A1, CCDC92, CABIN1, GPC2, ZNF800, NREP, CFHR3, CDC7, RCAN2, RAD50, AP5M1, SPDYE16, NIPA1, GDAP1L1, IHO1, GPRC5A, PPP1R16B, KRTAP13-1, FAM111A,
CLEC4E, CSF2RA, CHAC2, PLCL1, TIGAR, PRC1, HIC2, ZNF419, APOA1, PMP2, PSMA3, OR2H2, SLC13A1, GPR141, SPANXD, ZNF2, CDH19, IL33, MPP4, PHF14, KRTAP19-1, OR56A1, HIKESHI, TNP2, TMEM107,
ARHGEF28, CYP3A7-CYP3A51P, FAM186A, ZNF227, TMEM35A, AKR1C1, ZNF202, GLRX5, CMC4, CFAP54, NPSR1, LGALS3, DPT, ICOS, MYL3, FER1L6, BTG1, PDE8B, MARCKS, OR11H12, PTGFR, ASIC5, CLRN3, RTRAF, TCP11L2,
SERPINB12, SELENOP, FTSJ3, PWP2, FABP3, NEO1, COL10A1, DCLK2, YAP1, CCDC39, SCGB2A1, FKBP1C, DDX23, PCYOX1, ZNF354B, CA6, ANO6, MS4A15, NEMF, RUNX2, NHERF2, RBM6, CCDC68, FRK, GET1,
ZNF549, RAD18, C1GALT1, DDX1, DLC1, DEFB109B, ZFP69, CYP11A1, MMP2, RBM43, DDX3Y, ESD, PRAMEF9, KRABD4, SLC16A8, ZNF587, GADD45G, MEIOSIN, TINAGL1, PSG5, PSG11, MCM7, RTN4R, SEC16B, MBNL1,
SMIM33, VPS50, ARL6IP6, IMPA1, WDTC1, TMPRSS4, ZBTB16, TMPO, SENP7, RHNO1, OR1S1, CD300LB, PKD1L2, FAM24A, ATP6V0E1, SPATA31H1, GSTO1, P2RY14, PTBP2, BLOC1S4, ARID5B, TXLNA, FAM227B, MYH2, SNX18,
PXYLP1, GAGE12B, RNF10, OLAH, SPINK8, OIT3, DTD1, GCNT2, TRIM77, ABCB4, ZFYVE1, DAZL, SLC47A1, GLCCI1, TOM1, CAPN3, SPATA45, TRIM8, CSRP1, GPC5, PRKCI, LNCOG, SPDYE14, SLC27A3, PDE7B,
NUP205, MALRD1, SERPINA9, CWF19L2, ZNF445, MMP12, NAA11, BTK, RPL36A, ZNF410, TMEM33, SLC28A2, DNM3, TNFAIP8L2-SCNM1, SLC15A2, ABCC11, LCA5, GSTO2, SMIM17, SUN3, EIF5B, ZBTB38, SLC4A4, L3MBTL3, SMC3,
PCSK1, SMARCE1, CATSPERE, RNF215, DTWD1, SLC5A12, STX11, KANSL3, FER1L5, CLIC2, GGA2, AGAP6, MRS2, A1CF, CCDC144A, HCN3, HIVEP1, DPYD, PLAAT4, SLC46A3, UBE2D2, MED17, OR56B2, AKT1S1, GOLGA8T,
GOLGA8N, GOLGA8H, GOLGA8J, TAAR6, CACYBP, PPP1R42, CLDN18, RIMKLB, PGM5, TIE1, SEMA3A, OR2T4, PCDHA11, TAS2R46, SYT9, MROH2B, CAPN1, PKN2, CHST4, POU1F1, OR14L1, TAB3, ANAPC15, FBXO27, NFKBID,
CXCL10, GPR171, FERMT2, RP9, ZKSCAN3, ZNF879, PKNOX2, GDF11, RMC1, ABCA8, KCNH8, AKR1C3, TMPRSS11D, OR5H6, POLG2, GPR21, LYPD5, ZNF283, BICD1, NUF2, RBP3, TOMM70, ZNF233, HNRNPCL4, SPATA22,
CMKLR2, H2BW2, BPY2B, BPY2, PBOV1, UBA1, STON1-GTF2A1L, RAI1, DCN, FRMPD4, KLHL15, IZUMO1R, OR2M3, ZNF534, ATL1, ZNF730, GREM1, NPIPA8, SAP18, PLEKHA4, TNFSF10, SFT2D2, ZNF121, IBSP, DDTL,
ARSH, GTF2F2, PRELP, RNF125, ALG1L2, CABLES1, DNAJC10, ZNF766, ACOD1, EIF4G1, OR2Z1, CFAP107, SLC22A9, KRTAP20-2, HBP1, CATSPER3, LITAF, UFC1, OR6C1, SMIM18, GZMK, IL13RA1, MYO15B, KDM3A, RERGL,
MYL4, MEX3C, MRGPRX1, THYN1, DHRS7B, IL22RA2, CFAP73, ABCA9, SNURF, OR10G3, SLC39A13, IFIT1B, PRKAR1A, HBE1, RNF138, THAP3, CD1E, OR51B5, HBG2, IFNAR2-IL10RB, CPA2, ZC3H11C, ZNF490, REST, PPAN-P2RY11,
FBXO47, ZNF888, CLDN12, SULT2A1, MPZL1, NAIP, TBC1D19, ZNF35, GH1, ICAM4, PTPN11, EXTL1, NME1, OR6N2, TVP23B, CFI, LHFPL2, MANBAL, MAGED2, KRCC1, ITGAD, SPRY3, KIR2DL4, KCTD6, PMFBP1,
DOT1L, BMP10, OCM2, OR5H1, ELSPBP1, GAGE12C, GAGE1, LSMEM1, PCM1, GAGE13, SLC35E3, GAGE12H, GAGE12J, GAGE12D, GAGE12E, GAGE12F, GAGE12G, KCNMB1, TPRN, FAM153A, GAGE2A, HTR2B, ZBBX, OR5AR1, OR3A1,
SPRR2F, AGO4, ZNF397, GPHRA, BCL2L12, LGALS8, RDH12, CD70, RRH, OR5K2, CD84, SLC7A2, SPDYE4, STEAP2, MARCHF6, SH2D1A, CAMLG, GYPE, LIN37, WDR31, CABYR, G6PC1, ARHGAP24, PSMC1, LY9,
SCCPDH, ZNF479, KRTAP4-9, LOC100996750, MTHFD2, NUFIP1, ZNF30, TRIM49D2, EEF2K, COL14A1, UBXN8, PNLIP, INPP5D, ASXL3, PBLD, STAMBP, CHRFAM7A, DAND5, PRR27, CCDC117, PTPRU, UTP25, EFCAB8, MAGOHB, RAB43,
PCDHB16, IGF1, CCDC196, ITGA2B, GP6, ATP1A4, COASY, USP43, EEF1A1, UBE2R2, RPS3, ZNF197, LHPP, MKNK2, SEC14L6, IL18, TRIM49, ZNF518A, DEFB135, CCR1, NLK, TEX51, MS4A8, MUC19, OR2L8,
FOLR2, OR10H5, LSM6, FBXO7, GC, OR2F1, ARL14EP, NKX2-1, CD69, TAS2R3, ACSM3, PLAAT3, HERPUD2, B4GALT3, OR10Z1, ADGRF4, NXPE1, SLTM, IL18R1, NDST4, ADD3, OR8S1, CALCRL, TMPRSS11A, UGT2A2,
CFAP74, PAPOLG, THSD4, TAL2, PECR, STK11IP, FMN2, OOSP4A, ZNF24, RLIG1, INPP5B, ABRACL, GYPC, PCDHB12, CTSL, ADH7, DYNC1I1, PCDHGA3, CD46, OPRM1, SNORC, CAPZA2, UBA2, UBE2A, PABPC3,
JPT1, TCHHL1, APH1B, ALPK2, OR2B2, CHMP4C, HNRNPH3, ZSCAN16, LY6S-AS1, OCRL, TMCO5A, WDR88, OR6C65, OR2G3, PNRC1, URAD, OR2M4, CCDC9, MAST3, PRSS35, TGFBR3, ACMSD, LSP1, RPSA, OTUD3,
SLC71A2, CAPN13, SERF1A, SERF1B, CDH18, GK2, GIMAP4, LHX5, PLPP6, OR5T3, LPA, MAPK15, ANXA1, PI15, ZSWIM5, PRIM1, KPNA6, CDK5RAP2, EXT2, GPR87, TRIML2, SPTLC3, MCCC2, SYCP2L, SPMIP10,
RNF8, CNPPD1, KREMEN1, CCNB2, RAB9A, DAG1, NLGN3, TTC19, OGDH, ZFP36, DHTKD1, CELA3A, MRPL45, ZSWIM7, TPTE, CR1L, GCM1, MAGEC3, CSAG2, ZNF160, CTSO, RAD54L, TAC4, PHYHD1, DRAM1,
TCP11L1, DDX46, PPP2R2A, TRAPPC3L, SPATS2, DRC2, ZFP2, NAA50, ATP6V1A, ZNF771, UPK1A, TOR1B, IL7R, IL31RA, CXCL17, PHF11, CNDP2, ARK2C, GRID2IP, FCHO1, SLC29A4, GOLGA7B, GCG, TMEM270, CETN2,
COPS2, SERPINA6, RNASE12, LGALS9, ZGLP1, PPIAL4D, PPIAL4G, ASMT, OSBPL9, PPIAL4H, SH3GLB1, MLC1, PAQR8, PGAP3, BBX, LRRC8A, NACA2, CEACAM4, CARD6, PRLH, ZBTB40, MMP13, GABARAP, ST3GAL3, VMA21,
SMIM29, CAPZA3, PDILT, PLCZ1, ARHGAP11B, ARHGAP11A-SCG5, TMEM101, AADACL3, LLGL1, HIPK3, TOMM20L, N4BP3, SLAIN1, NLRP8, TMPRSS3, UBXN10, IL5, MYRFL, GFRA3, PDE3A, OR5AK2, IFNE, TRAF3IP2, ECHDC1, FAM217A,
CDK14, GPR75, HIVEP2, GALNT1, CASP2, ZNF624, MYO10, CFHR4, OSBPL1A, ITLN2, GLRA2, SLC25A48, NELL2, IFNA2, PRR13, RGS20, DDX3X, NMRAL1, NUMA1, LRTOMT, LRRC51, USP11, ZSCAN9, ZNF135, FAM110B,
PTRHD1, NPIPB12, PLAC8L1, PMEPA1, RASSF9, TCIM, CADPS2, GJA8, PARP9, ZNF763, KIAA1755, TPBG, STK17A, ITPRID1, OR8B12, ATAD3B, ATP2C1, SIKE1, PLCB4, MIURF, CD40LG, YEATS4, SERPING1, SNX27, BAMBI,
CNDP1, ASPRV1, RPP30, SMAP2, MAGEB2, SETDB2, TPTEP2-CSNK1E, ADGRL2, HNRNPH2, ALG13, MCMDC2, IL37, C1QTNF2, RCBTB1, FMC1-LUC7L2, SUV39H1, KDM4A, SOSTDC1, CTTNBP2NL, PCED1B, PCDHGB7, ADAM28, OR4K1, ARID2, MS4A3,
SCAP, ITGA9, COX6A2, CXXC4, BCL9, PSG2, THAP1, TMEM202, UBQLN2, CMPK1, ZBED3, SGIP1, CLASP1, ZFAND6, CUBN, OR6Q1, OSBPL6, HECA, PTGFRN, H2BC1, SINHCAF, H2AC1, HVCN1, HTR3E, OR8J2,
NCOA3, NXNL1, ANGPTL3, FLNB, EXOC5, STRA8, SBK3, NDUFS4, FLG, PTPRA, SUGCT, SULT1B1, TMEM258, FEN1, KANSL1, SHF, WSCD1, STMND1, ANO3, ABCE1, PCDHA12, KLHL41, CLCF1, ATP1B2, CDK2,
ZNF839, PSG9, DNTTIP2, TBK1, GPR173, CRYM, DPP3, HNRNPC, MIMS2, ETDC, FGB, KRT28, CLDN11, PAGE2, RFX3, DAAM2, SLC36A1, ZNF114, PHAX, PAQR9, SMARCC2, IP6K2, DAPK2, SMOX, ZNF486,
SLC2A11, CYP1B1, FABP7, TREX1, AZGP1, RBM15, ZRANB1, COX7C, NFATC3, SLC2A2, KIFC1, TMCC2, LY6S, PRH2, KERA, MGMT, ADCY10, KRT222, CHN1, POLR1B, UBE2NL, ARHGAP33, SLC45A2, DCTN4, OR8H2,
PCNX1, RPL36A-HNRNPH2, MYPN, OR8G3, TEK, MKRN2, WDR13, RMND1, HSPB8, PADI1, ERC2, GPRIN1, BPHL, LRRCC1, CASP10, SPMIP7, DCPH1, SKAP2, DIO2, CYP4F2, SLC18A1, FILIP1, STAM2, VCAN, MECOM,
PCDHB6, CD300LG, TAF11L13, TAF11L3, ZKSCAN2, CAB39L, PI16, PLPPR1, DQX1, REEP6, FABP6, MOB2, ARMCX5, OR52I2, NAALAD2, MCU, NPBWR2, ZNF500, BTN3A1, CERS2, HPGD, RNF183, UXT, LMBRD2, KBTBD2,
RBP1, SLC9C1, LACC1, RBPJ, RLBP1, PPME1, C2CD3, PSG3, RHBDD2, SFR1, SYPL2, FREM1, OR6F1, IGFL4, TAF1D, POLR1H, LEMD3, MYO6, GABRA1, SMCP, MAP1B, LRRC31, DCHS1, TAS2R13, FBXO9,
ATPAF1, HTRA1, RMI2, ASXL1, RGS18, NUTM2G, NSG1, ZFX, TMC7, HEPACAM2, GRIA2, IRAK2, RC3H1, RNF26, PPP1R2B, ALKBH8, IL17RB, UTS2R, TAF1, CLDN17, CERS4, FAM3C, WTAP, LTBP1, DYNLT3,
BOD1, DDX50, SMIM9, BRINP2, MYOM1, COLEC10, CWC27, GARIN4, CIMIP2A, LURAP1L, SULT1C4, CNGA3, PPP2R2B, CBY2, TCP11X2, OR5AS1, R3HCC1, XRCC2, FGF13, CXCR6, TECTA, SIRPB2, CLEC6A, ABRAXAS1, KIAA1210,
TCTN2, ABHD2, TPO, FABP12, NHSL2, ARFIP1, MLANA, CRACD, ZNG1E, OR9Q1, NHP2, PSMG4, FRMPD2, RNF5, PCDHGB3, LCE1C, RBMS2, SCHIP1, RNF133, TJP2, SOX7, CCP110, MPHOSPH10, SYNPO2, WDR48,
SPNS3, UCHL5, TTLL2, OR51M1, RAB34, MRPS11, MRPL46, SMG8, CDK18, CFAP70, PLPPR2, GABRP, OR13F1, LRIF1, GAS2L3, CRNKL1, GSTA5, SNRNP200, LRP5, IL1A, VWA3A, ANP32D, ZFP14, BECN2, NOX5,
SPANXN4, BTNL9, RAD51B, KCNK4, CABP5, GDPD1, KCNJ16, DHX34, BMP3, PRX, PDZD9, RAB14, SLC35G3, FIP1L1, AMY2A, OR2D3, UBE2E3, ATP6V1G3, IMPG1, USP44, PDS5B, REELD1, PTN, FAM91A1, HSD17B11,
EPB41L1, CATIP, ALMS1, AKAP11, WDFY2, IFI44L, HTR6, MTCL3, VPS4A, KDM4C, CRYBG2, EXOSC2, RTN4, KRTAP1-1, MAPK8, POLH, TSHB, ZNF33A, TRAPPC13, ZNF536, KCNMB3, SPINK4, CLDN4, SHLD3, SPEM1,
HACE1, SPATA20, AOAH, FANK1, AGGF1, DHX32, FRMD7, ATP7A, PGK1, NFX1, RHAG, CLPSL1, EEFSEC, DTX4, MMP14, EMC4, MYO1E, NMNAT3, HSFX4, GJA10, OR5T2, TRIM51G, KLC1, OR1A1, CUZD1,
TGM4, CXCL9, BCL7A, HMGXB4, HMGCLL1, TIMD4, ASB11, SELENOT, TMEM272, DEFA5, ZBED5, OR10A4, SPINK5, TBX3, MAML2, TTYH3, KIF1A, CLEC2D, ZNF169, RFESD, MMS22L, KLF12, TPRA1, SIAH1, TCP11X1,
PDCL3, ECM1, DDX56, ACAD8, SLC39A1, KMT2E, NRBF2, IL36B, PARVG, OR52N1, RASL11A, GNG8, UMODL1, SLC22A14, ACTL8, CAPN2, SPRR5, FAM135A, MYO16, MYH15, OR5H15, STK31, FHL5, ACVR1B, OR8K3,
TPH2, SENP5, PCDHGB6, VAPB, TECTB, RBM46, IL6, CASQ1, TUBA1C, ZNF510, TRIM55, OARD1, CCAR1, ZNF789, PHC1, GNG2, ZNF215, AMER2, BANF2, STOML3, DHX36, PHF5A, PRDM13, MFAP3L, WNT8B,
CD74, ARSG, ZNF234, CCL7, ASB15, ZNF583, PIGM, MAGEB1, PLCB1, EXOC3L1, PBRM1, ARMC12, HAL, OR52E1, ZNF608, TSEN2, ZAR1, ACP7, TAB2, OPN1SW, SPINT4, CD226, SLC22A24, MRAP, TUBAL3,
MC2R, HBZ, ANKEF1, COX7A1, GIMAP6, TIPE2, MEIOB, DDI1, SERPINB10, FER, SDHC, RNF114, NAMPT, MIB2, HM13, ADAM22, FNDC3A, GINS2, FGF12, OR4D2, GH2, FGL1, PLEKHO2, DIPK2B, SPMIP11,
PRIM2, PCDHGA11, KYNU, PRR23D2, CD93, BRAF, SPDYE6, HIF1AN, SAXO5, RNASE9, KIF1C-AS1, ANKUB1, ZNF66, DLX6, PRAMEF12, DUT, AGPAT4, PRAMEF6, OPN3, ROPN1L, LNC-LBCS, SPC25, SAMD7, BPY2C, KIR3DL2,
H2AC7, IFIT5, SLC14A1, ZKSCAN1, OR4X1, KCNE2, IAPP, KPRP, PCSK4, ZNF93, CD200R1L, CEP63, CPB2, ZNF613, WDR33, VCX3B, ZCCHC13, JPT2, TAF11L12, FBXW10B, CLSTN3, ZFY, ARHGAP9, NPBWR1, MPO,
MSI2, LDHD, RBM41, EPPIN-WFDC6, ST6GAL2, EDNRA, DEFB121, CYP4F3, CETP, PSMB6, IL27, PLOD3, MRI1, NUP214, HMOX1, LIMS1, MS4A10, NDUFB2, SNRNP27, SLC25A3, PRMT1, PDE6H, ZDBF2, CLIP2, SGSM1,
LIN28B, SRPK2, INAVA, AOPEP, HELT, ZSCAN29, LRRTM1, THAP2, NRP2, DEFB113, KRT79, SLC28A3, MRPL37, OR9Q2, ALG14, TTC23, EPB41L5, KLHDC2, HSD11B1, MLXIPL, WDR41, MSTN, KCTD2, DDX27, NME1-NME2,
FOXR1, GPALPP1, SETDB1, VPS72, AFG1L, ADGRL4, NCR1, OR6C6, ETFRF1, SPATA13, TNFRSF19, SH3D19, MAB21L3, ITPRIPL1, RAB33B, MMAA, DDX19A, CSF3, OR5M3, VCAM1, RPL21, AGAP9, CRISPLD1, ZNF475, ANKRD37,
CFH, MRPS17, MGST1, CHRM3, RTCA, RBBP9, GCA, PTCHD4, UQCRH, VCY1B, OR2A1, NXPE4, PSKH1, PTGER2, AP3D1, ABCC9, TMEM9, C8A, VNN1, CSRNP3, THOP1, KRTAP4-6, NT5E, B3GALT1, ANKRD26,
GAGE2E, F11R, RMDN3, SMR3B, SLMAP, OR13C2, PTGES2, OR6V1, CYTH2, PDPN, TFG, SMARCB1, ST8SIA5, FSCN3, PHKG1, BLNK, METTL6, GTF2H4, ANKRD54, CYP20A1, EIF3L, OR10G2, EVL, IRAK3, UGT2A1,
MAIP1, PRSS38, GDAP1, TRMU, TACC2, IGFL2, RXFP2, SLC5A7, ZDHHC15, OR8D2, GPX5, NLGN4Y, ANXA2, GOSR2, SLC17A8, GRPR, TSEN15, GSTA1, NNT, CCL2, KMT5C, SRBD1, OR4D5, TPCN1, TYRO3,
BLOC1S2, UBE2V2, PMPCB, TEP1, DRC10, TMEM244, ARTN, AGMO, UBA5, PRSS37, MUC7, EPCAM, SRRT, SGPL1, GABRR1, TBC1D12, BTNL3, PDCL2, CEACAM18, RUFY1, FSTL5, EIF3M, CEACAM20, EYA1, SETD4,
ZNF569, ZNF263, NRXN1, RRP1B, ZNF559, FAM184A, MBD3L4, PNPT1, USP25, HABP2, NDUFS7, FIG4, NPIPB9, COG4, NELFCD, WIPF3, SYT12, GATA1, GNGT1, TLCD4, RIPPLY2, SPIRE2, AGR3, MAPK14, KRT72,
TCP11, KLRK1, DUXB, MYH13, CCDC126, TMEM209, HECW1, GLT8D2, NXF2, GFRA2, HCFC2, FABP9, GOLGA8Q, GOLGA8S, GOLGA8F, AGXT, KRT36, NFKB1, CPA4, SLCO2A1, BLID, BANK1, NWD1, ATP2A2, CHGA,
OR4K5, VEPH1, OR4F3, BEX3, RBPJL, CRADD, MELK, PHF20L1, INCENP, LCE2A, NLRP5, UGT2B7, HOXC12, NCAPG, AREG, CNTNAP4, UGT1A1, HUS1B, KRT33B, PPIAL4A, PTPN2, LENG1, MYH4, EFHC1, SLC44A5,
CHRM5, ZC2HC1B, OR2A4, PCDHA9, HDGF, PLGLB1, PXDNL, PLAC9, KRTAP19-4, MXD1, TRAFD1, ARPC1B, CWF19L1, MSL3B, RFPL1, MXD3, GLIPR1, CRYBA1, MUC12, GPR45, SLC6A5, ZNF581, ZNF580, CLCA4, ENPP6,
TBCC, SMIM42, BPNT1, FBF1, PLCL2, MRPL44, TGM2, SH3RF2, GJB1, ARHGEF7, MICAL2, DNAI1, TMEM92, ICE2, OR6K3, TFF3, HEPN1, OR4C13, TAF11L2, FAM114A2, MFAP3, RTP5, A2M, GOLGA8B, CD27,
OR14J1, PCDHGA5, POLR3B, KIAA1549L, AK9, DEFB123, TOMM22, CDK5R1, ZNF107, FRMD8, RPL19, RNF185, H1-1, RTL8C, H1-3, DRC5, KLB, RPE65, GLB1L2, HPSE2, KCTD20, TMED7, LETM2, CEBPE, PXT1,
OR6B3, KRT74, LCN15, PALD1, CACNA1E, KCNJ9, UPB1, CELF5, SCG2, SERTAD4, PHLDB2, SSU72L6, DRD5, CRNN, HOXB9, CCDC38, FNDC7, OR2J2, THAP9, C3, CCDC66, SPEM2, SLC25A36, KCTD14, AGPS,
ADRA1B, NEUROD6, PFDN5, CXCL6, PRAMEF4, TPST2, NFE2L2, RALGPS1, TMEM236, STARD6, DENND10, STXBP5L, IPO5, CDC73, RFTN2, PEX19, CEP295, GBP2, RAB33A, DYNC1I2, GPN1, ATRNL1, ACOX2, WFIKKN1, SAAL1,
FANCD2OS, GIT1, DRP2, CD2, CDC16, PPP2R5D, GREB1, CLDN24, RBM45, RFLNB, CBLIF, OR4A47, CNKSR1, LAPTM4B, CCDC54, RNASE7, STX3, ADGRE5, PNPLA1, CCN6, ADPGK, PSKH2, GALNTL6, OR7E24, CYGB,
HADH, WDR64, KRTAP1-5, PHYH, TGFB1I1, PLA1A, ANKRD61, PDGFRA, OR8K1, TP53INP2, NDST1, RASAL2, SMIM31, LIMS3, PIAS1, FANCB, OR13C5, OR13C9, MAPRE2, ENTPD1, CXCR5, TMCO6, SSX4, GFAP, TMEM144,
KRT38, ARIH1, ZNF395, KRT10, OR2A2, STIM2, NPVF, SIDT1, CTAGE15, OR6P1, CDK10, RBM5, PYROXD1, RPL7L1, SYT16, CDYL, CDH9, CREBRF, OS9, MANBA, KRTAP12-1, ANGPTL2, IQCF5, COMMD8, MPEG1,
GCNT7, LRRC9, NAALADL2, SNTN, H3-5, ZFP64, ZNF556, ZNF688, WDR74, EDN1, HRC, PCDHB1, ARMC5, PDE4B, GALNT17, SMAD1, TBX22, KRT18, OSBPL10, ASF1A, ZNF726, CPB1, DMTF1, SPATA4, S100Z,
ZNF532, CXXC1, IFNA1, RB1CC1, MYOT, UCHL1, NAGK, OR6Y1, PRPF39, VDAC2, PAEP, MRPL34, PCDHGA7, SCN8A, UHRF1, OR4D10, ARRDC5, CYTIP, PCSK9, UBE2L6, CHEK2, ATXN2L, TEX101, PNLIPRP3, CIBAR2,
EFCAB13, SPAM1, NTF3, HKDC1, ITPRID2, LAMP5, TSC1, KRTAP12-3, UGT2B28, ZNF577, G6PC2, IFT122, OR2F2, RUBCNL, DRC1, TMC5, SERPINB9, ZNF658, RAB27A, OR5B3, NACA, FERMT3, KLC3, SLC4A8, ITGB1,
PTDSS2, CCDC73, MIEF2, QNG1, MAT2B, S100A12, HSD17B12, MAP3K15, IGFBP5, PLSCR3, OR14K1, DGAT2, HOMEZ, LPP, OR4E2, NLRX1, MYL5, PRAMEF5, LY6G6F, MED18, CNN2, UCN3, HORMAD2, FAM177A1, PRMT3,
ADAM32, WIPI2, MYT1L, PIGB, RPS15, TUBA3D, CMTM7, BBS2, CLEC17A, MTMR14, METTL9, SLC18B1, CCDC42, L3MBTL1, DECR2, TMLHE, PIP5K1A, RIOX1, ABRAXAS2, CBARP, MIGA1, CFAP97D2, SLC61A1, TBC1D23, CAPZA1,
EBLN1, NPIPA2, NPIPA3, LRFN3, CTAGE8, EPC2, GFRA1, SPMIP8, GOLPH3L, GRAP2, FILIP1L, TXNDC2, TANGO6, MDH1B, GCNT1, FCSK, CCDC181, TMEM51, SMARCA2, SHROOM3, TSBP1, CD86, PPRC1, OR2A12, PMP22,
TECR, OR1J4, ZFYVE19, MYL10, BABAM2, IFNB1, MT1F, SGPP2, PHLPP2, OR52P1, DIS3L2, ENKUR, RAB6D, CHMP1B, CAPSL, UTP14C, SLC7A9, SUPT16H, GAGE10, KCNK2, ARL14, GPBAR1, GLMN, KAT8, TAS2R1,
ASB18, CCDC61, CD1C, MDP1, GPR160, PCCB, NUP35, RAMACL, ITGA6, TIGIT, OR5B12, IQCF2, PRPSAP2, SRSF9, HOOK2, GK3, SGSM3, ACTR3B, RHBDD1, COPS7A, IFT38, ITIH1, PNRC2, ZNF551, BBS7,
MYO18B, BORCS5, ARPIN-AP3S2, DDA1, SYNGR2, COPS4, P2RX4, SMYD1, TRIM23, IPO9, NRBP1, GHR, MRGBP, OR6J1, UPP1, VCL, ZBTB33, IVD, TTLL1, MEA1, DEFB106B, PSMC2, LAMC3, CELA3B, DNAJC5B,
CADPS, SPDYE3, ATP6AP1, SMARCA4, MRPL35, KGD4, DIP2B, ZC3H7B, SGF29, GARIN5B, AHSA1, CCDC28B, OR51B4, OOSP1, IGF1R, NPRL2, ITGA4, ITGAM, CTSA, TAGAP, APOC4, RB1, UBR3, MAP3K8, SLC10A5,
REXO4, CLDN7, ARHGEF33, KLRF2, GLI3, ETAA1, CES4A, GLYATL1B, DYNLT5, MAGEA8, NSDHL, OR52K1, TMA16, HRNR, IL33R, DHRS9, SEC23B, DNAJC18, IL36RN, MSANTD3, PRAMEF2, CDC37L1, ACOT11, DNAJC17, POTEB,
TLN2, TSFM, PLEKHM3, RGPD1, WDR87, ENPP2, SRRM1, SLC23A1, FOXR2, LRRC37A2, PLCG2, NUP93, CCDC159, SMCO4, RPL22, SUOX, WDR5, ERCC8, NUDT9, POLR2J3, ATG7, VPS35L, SPDYE13, MORN4, DTD2,
BAG2, FDX1, DTX3, SAP30, CNPY3, AOC1, TMEM97, ADIG, BEST2, AP1G2, DEFB131B, MRPL13, ANKRD33, RNF220, ZNF738, PLP1, TMEM63C, HEATR4, ADPRH, PCP4L1, RPL27, TCEAL9, DEFB131A, DNAAF19, CT45A8,
NOAZFP, NLRC4, ARHGAP27, KCTD3, ACTR3, NPIPB3, NPIPB4, RARS1, SLC17A6, SNRPN, CALHM5, ERMN, DEFB128, ANXA13, MRGPRX4, IL4, RALB, HDGFL2, OPN1MW3, MBD4, ABAT, FSHB, WBP1, FSCB, ANGPTL7
